Organism: Homo sapiens
Source: miEAA, GO Annotations indirect mature

microRNAs (27):
hsa-miR-4747-3p hsa-miR-190a-3p hsa-miR-7106-3p hsa-miR-6806-5p hsa-miR-6072 hsa-miR-18a-3p hsa-miR-5011-5p hsa-miR-32-5p hsa-miR-4290 hsa-miR-452-3p hsa-miR-6886-3p hsa-miR-938 hsa-miR-6083 hsa-miR-6891-3p hsa-miR-1277-5p hsa-miR-488-5p hsa-miR-92b-3p hsa-miR-92a-3p hsa-miR-6752-3p hsa-miR-423-5p hsa-miR-218-5p hsa-miR-6734-3p hsa-miR-7113-3p hsa-miR-335-5p hsa-miR-21-5p
hsa-miR-1-3p hsa-miR-642a-5p

microRNA set: urinary bladder smooth muscle contraction (GO:0014832)
